Organism: Danio rerio
Source: Gene Ontology annotations
Aspect: molecular function
Evidence codes: IBA biological aspect of ancestor; IEA electronic annotation

Genes annotated directly (3):
- si:dkeyp-120h9.1 (si:dkeyp-120h9.1): enables, IBA
- slc66a1 (solute carrier family 66 member 1): enables, IEA
- slc25a29 (solute carrier family 25 member 29): enables, IEA

Further genes annotated to more specific terms (8):
- tmem44 (transmembrane protein 44)
- slc7a6 (solute carrier family 7 member 6)
- slc7a3b (solute carrier family 7 member 3b)
- slc7a2 (solute carrier family 7 member 2)
- slc15a4 (solute carrier family 15 member 4)
- slc7a1a (solute carrier family 7 member 1a)
- slc7a3a (solute carrier family 7 member 3a)
- slc38a9 (solute carrier family 38 member 9)

GO term: basic amino acid transmembrane transporter activity
Enables the transfer of basic amino acids from one side of a membrane to the other. Basic amino acids have side chains with a positive charge at pH 7.3.
Identifier: GO:0015174
Synonyms: basic amino acid permease activity
Parent terms: is a amino acid transmembrane transporter activity
Child terms with annotated genes: L-histidine transmembrane transporter activity (1); L-lysine transmembrane transporter activity (5); L-arginine transmembrane transporter activity (8)
